DHX57
Homo sapiens, Enrichr library BioPlex 2017

Set type: proteins that physically interact with the named protein or belong to its complex
Resource: http://bioplex.hms.harvard.edu/

Genes (31):
ACTBL2 APOD BHLHA15 CLEC3A CLU EEF1A2 FGF3 FGF8 FNTB GLMN H1-1 H1-4 H1-6 HSPA8 MACROH2A2 MUCL1 NEUROG3 NOL12 RPS14 RPS2 RPSA RRS1 SART3 SESN2 SRC
TTLL12 UBB ZBTB48 ZDHHC17 ZNF324B ZSCAN31
